# Vascular smooth muscle cell(VSMC), Liver

Organism: Mus musculus
Source: CellMarker 2.0
Tissue: Liver
Condition: normal

Marker genes (4):
- Acta2 (actin alpha 2, smooth muscle, aorta): experiment (PMID 35278227)
- Cnn1 (calponin 1): experiment (PMID 35278227)
- Myh11 (myosin, heavy polypeptide 11, smooth muscle): experiment (PMID 35278227)
- Tagln (transgelin): experiment (PMID 35278227)

Cell Ontology: CL:0000359
Papers: Portal Fibroblast with mesenchymal stem cell features form a reservoir of proliferative myoFibroblast in liver fibrosis. Hepatology (Baltimore, Md.) 2022 (PMID 35278227)
